Set: IMD3
Species: Saccharomyces cerevisiae
Database: YeastEnrichr library PPI Hubs BioGRID 2018
Set type: interaction partners of the named gene

Genes (102):
AIM4 BFR1 CBF5 CBR1 CDC27 CDC33 CMR1 CTK1 DHH1 DPB2 DPB4 DSN1 ELA1 ESF1 FAP1 FUN12 GBP2 GCN3 GDH2 GIS2 HCA4 HEK2 HPR1 HTA2 IMD2
IMD3 IMD4 MAG1 MAG2 MFT1 MMS22 MRP4 MTR4 MUD1 NAB2 NAM8 NIP1 NKP2 NOP13 NOP56 NOP6 NRD1 PAB1 PAP2 PCF11 PDE2 POL12 PRP19 PRP43 PRP6
PUS7 RFC1 RFC2 RLI1 RNA15 RPB3 RPL16A RPL1A RPL2A RPL5 RPL7A RPL7B RPL8B RPL9B RPN1 RPN11 RPP0 RPS0A RPS0B RPS22B RPS4A RPS9B RPT5 RRP45 RSM18
RTC1 RVB1 SAM50 SBP1 SCC4 SCP160 SDC1 SEC10 SKG3 SKT5 SNF1 SSB1 SSB2 SSL1 TAF10 TFB1 THP2 TIF4631 TMA108 TMA46 TOM1 UBC UBP3 URN1 VAM6
XRN1 YGR237C
